Gene list: Citalopram
Species: Homo sapiens
Database: Harmonizome dataset HMDB Metabolites of Enzymes
Description: A racemate comprising equimolar amounts of (R)-citalopram and its enantiomer, escitalopram. It is used as an antidepressant, although only escitalopram is active. (Chemical Entities of Biological Interest Ontology, CHEBI_3723)
Link: http://www.hmdb.ca/metabolites/HMDB05038
Set type: metabolite
Association: protein-metabolite associations by manual literature curation
Measurement: association by literature curation

Genes (27):
CYP2C19, CYP3A43, CYP2C18, CYP2J2, CYP2C8, MAOB, CYP2D6, CYP2A6, CYP4Z1, CYP1B1, SLC6A4, CYP1A2, CYP19A1, CYP2A13, MAOA, CYP3A7, CYP2F1, CYP1A1, CYP2S1, CYP2B6, CYP2E1, CYP4X1, CYP2A7, CYP2C9, CYP3A4,
CYP4B1, CYP3A5
